Organism: Mus musculus
Source: miEAA, GO Annotations indirect mature

microRNAs (19):
mmu-miR-1264-3p, mmu-miR-3473d, mmu-miR-343, mmu-miR-674-5p, mmu-miR-717, mmu-miR-329-3p, mmu-miR-3097-3p, mmu-miR-667-3p, mmu-miR-3085-3p, mmu-miR-129-2-3p, mmu-miR-3087-3p, mmu-miR-3064-5p, mmu-miR-1905, mmu-miR-362-3p, mmu-miR-211-5p, mmu-miR-881-3p, mmu-miR-544-5p, mmu-miR-204-5p, mmu-miR-129-1-3p

microRNA set: catecholamine catabolic process (GO:0042424)
